microRNA set: ORMDL2
Species: Homo sapiens
Database: miEAA, miRTarBase mature

microRNAs (29):
hsa-miR-1-3p, hsa-miR-544b, hsa-miR-188-3p, hsa-miR-4716-5p, hsa-miR-4324, hsa-miR-197-3p, hsa-miR-193b-5p, hsa-miR-320a-3p, hsa-miR-320b, hsa-miR-425-5p, hsa-miR-6843-3p, hsa-miR-4429, hsa-miR-9-3p, hsa-miR-3156-3p, hsa-miR-3663-5p, hsa-miR-4446-5p, hsa-miR-6131, hsa-miR-320c, hsa-miR-483-5p, hsa-miR-1260a, hsa-miR-1303, hsa-miR-320d, hsa-miR-4423-5p, hsa-miR-6501-5p, hsa-miR-3117-5p,
hsa-miR-1224-3p, hsa-miR-6848-3p, hsa-miR-1260b, hsa-miR-744-3p
